Organism: Mus musculus
Source: MSigDB 2026.2.Mm, Mammalian Phenotype Ontology

Members (84):
- Adcyap1 (adenylate cyclase activating polypeptide 1)
- Adcyap1r1 (adenylate cyclase activating polypeptide 1 receptor 1)
- Ankfn1 (ankyrin-repeat and fibronectin type III domain containing 1)
- App (amyloid beta precursor protein)
- Atoh7 (atonal bHLH transcription factor 7)
- Atp1a3 (ATPase, Na+/K+ transporting, alpha 3 polypeptide)
- Bhlhe40 (basic helix-loop-helix family, member e40)
- Bhlhe41 (basic helix-loop-helix family, member e41)
- Bmal1 (basic helix-loop-helix ARNT like 1)
- Cadps2 (Ca2+-dependent activator protein for secretion 2)
- Ciart (circadian associated repressor of transcription)
- Clock (clock circadian regulator)
- Creb1 (cAMP responsive element binding protein 1)
- Crem (cAMP responsive element modulator)
- Crx (cone-rod homeobox)
- Cry1 (cryptochrome circadian regulator 1)
- Cry2 (cryptochrome circadian regulator 2)
- Csnk1d (casein kinase 1, delta)
- Csnk1e (casein kinase 1, epsilon)
- Dbp (D site albumin promoter binding protein)
- Dtnbp1 (dystrobrevin binding protein 1)
- Fbxl21 (F-box and leucine-rich repeat protein 21)
- Fbxl3 (F-box and leucine-rich repeat protein 3)
- Fmr1 (fragile X messenger ribonucleoprotein 1)
- Fyn (Fyn proto-oncogene, Src family tyrosine kinase)
- Gpr176 (G protein-coupled receptor 176)
- Gpr82 (G protein-coupled receptor 82)
- Gria2 (glutamate receptor, ionotropic, AMPA2 (alpha 2))
- Gtf2ird1 (general transcription factor II I repeat domain-containing 1)
- Hrh1 (histamine receptor H1)
- Id2 (inhibitor of DNA binding 2)
- Idua (iduronidase, alpha-L)
- Impa1 (inositol (myo)-1(or 4)-monophosphatase 1)
- Kansl1 (KAT8 regulatory NSL complex subunit 1)
- Kdm1a (lysine (K)-specific demethylase 1A)
- Lepr (leptin receptor)
- Lgals3 (lectin, galactose binding, soluble 3)
- Maged1 (MAGE family member D1)
- Magel2 (MAGE family member L2)
- Mc4r (melanocortin 4 receptor)
- Meis1 (Meis homeobox 1)
- Naglu (alpha-N-acetylglucosaminidase (Sanfilippo disease IIIB))
- Nalcn (sodium leak channel, non-selective)
- Ncam1 (neural cell adhesion molecule 1)
- Ncor1 (nuclear receptor co-repressor 1)
- Ngb (neuroglobin)
- Nmu (neuromedin U)
- Nono (non-POU-domain-containing, octamer binding protein)
- Nos2 (nitric oxide synthase 2, inducible)
- Nox3 (NADPH oxidase 3)
- Npsr1 (neuropeptide S receptor 1)
- Nr1d1 (nuclear receptor subfamily 1, group D, member 1)
- Nr2f6 (nuclear receptor subfamily 2, group F, member 6)
- Opn4 (opsin 4 (melanopsin))
- Opn5 (opsin 5)
- Oxt (oxytocin)
- Per1 (period circadian clock 1)
- Per2 (period circadian clock 2)
- Per3 (period circadian clock 3)
- Phlpp1 (PH domain and leucine rich repeat protein phosphatase 1)
- Pou4f2 (POU domain, class 4, transcription factor 2)
- Prokr2 (prokineticin receptor 2)
- Pth2r (parathyroid hormone 2 receptor)
- Qrfp (pyroglutamylated RFamide peptide)
- Rab3a (RAB3A, member RAS oncogene family)
- Rai1 (retinoic acid induced 1)
- Rasd1 (RAS, dexamethasone-induced 1)
- Rax (retina and anterior neural fold homeobox)
- Rgs16 (regulator of G-protein signaling 16)
- Sfpq (splicing factor proline/glutamine rich (polypyrimidine tract binding protein associated))
- Sik3 (SIK family kinase 3)
- Slc18a2 (solute carrier family 18 (vesicular monoamine), member 2)
- Slc2a1 (solute carrier family 2 (facilitated glucose transporter), member 1)
- Syt10 (synaptotagmin X)
- Tfap2b (transcription factor AP-2 beta)
- Tlr2 (toll-like receptor 2)
- Tnc (tenascin C)
- U2af1l4 (U2 small nuclear RNA auxiliary factor 1-like 4)
- Usf1 (upstream transcription factor 1)
- Usp2 (ubiquitin specific peptidase 2)
- Vgf (VGF nerve growth factor inducible)
- Vip (vasoactive intestinal polypeptide)
- Vipr2 (vasoactive intestinal peptide receptor 2)
- Zfhx3 (zinc finger homeobox 3)

Gene set: MP_ABNORMAL_CIRCADIAN_BEHAVIOR
any anomaly in the specific behavior of an organism that recurs with a regularity of approximately 24 hours
Exact source: MP:0020467
